anauxetic dysplasia 3
Xenopus tropicalis, Alliance of Genome Resources disease annotations

A spondyloepimetaphyseal dysplasia that is characterized by severe short stature, brachydactyly, skin laxity, joint hypermobility, and joint dislocations and that has material basis in homozygous mutation in the NEPRO gene on chromosome 3q13.

Identifier: DOID:0080963
Synonyms: ANXD3; NEPRO-RELATED CONDITION
Parent terms: is a autosomal recessive disease; is a anauxetic dysplasia
Evidence codes: IEA electronic annotation

Associated genes (1):
- rmp64 (ribonuclease MRP subunit p64): implicated via orthology, IEA based on RMP64 (Hsa)
